Organism: Drosophila melanogaster
Source: Gene Ontology annotations
Aspect: biological process
Evidence codes: IDA direct assay

Genes annotated directly (1):
- CG7044 (uncharacterized protein): involved in, IDA PMID:39032490

GO term: integrator complex assembly
The aggregation, arrangement and bonding together of a set of components to form the integrator complex.
Identifier: GO:0160234
Parent terms: is a protein-containing complex assembly
